# vasoactive intestinal polypeptide receptor activity

Organism: Xenopus laevis
Source: Gene Ontology annotations
Aspect: molecular function
Evidence codes: IEA electronic annotation

Combining with vasoactive intestinal polypeptide to initiate a change in cell activity.

Genes annotated directly: enables, IEA (4):
- vipr1.L (vasoactive intestinal peptide receptor 1 L homeolog)
- adcyap1r1.S (adenylate cyclase activating polypeptide 1 (pituitary) receptor type I S homeolog)
- vipr1.S (vasoactive intestinal peptide receptor 1 S homeolog)
- sctr.L (secretin receptor L homeolog)

Identifier: GO:0004999
Parent terms: is a G protein-coupled receptor activity
